Organism: Saccharomyces cerevisiae S288C
Source: Saccharomyces Genome Database phenotype annotations

Genes whose perturbation gives this phenotype (3):
- HMG1 (hydroxymethylglutaryl-CoA reductase (NADPH) HMG1): overexpression, classical genetics, slightly elevated levels of sterol precursors including: zymosterol, lanosterol, 4-methylzymosterol, PMID:9487712
- BRL1 (Brl1p): conditional, classical genetics, permissive temperature (24°C), similar results with brl1-2 PMID:26432634
- ERG6 (sterol 24-C-methyltransferase): null, classical genetics PMID:2677674

Phenotype: chemical compound accumulation: increased (zymosterol)
Parent terms: is a chemical compound accumulation: increased
